# autosomal recessive limb-girdle muscular dystrophy type 2Y

Organism: Homo sapiens
Source: Rat Genome Database disease ontology annotations
Evidence codes: IAGP association of genotype and phenotype

An autosomal recessive limb-girdle muscular dystrophy that has material basis in homozygous mutation in the TOR1AIP1 gene on chromosome 1q24.

Genes annotated directly (1):
- TOR1AIP1 (torsin 1A interacting protein 1): IAGP from OMIM; IAGP from ClinVar PMID:16199547; IAGP from ClinVar PMID:17576681; 5 more

Identifier: DOID:0110289
Synonyms: autosomal recessive muscular dystrophy due to LAP1B deficiency; autosomal recessive muscular dystrophy due to Torsin-1A-interacting protein 1 deficiency; autosomal recessive myopathy with rigid spine and distal joint contractures; LGMD2Y; limb-girdle muscular dystrophy type 2Y; MRRSDC
Parent terms: is a autosomal recessive limb-girdle muscular dystrophy
